Set: gabarap
Species: Homo sapiens
Database: Harmonizome dataset GeneRIF Biological Term Annotations
Description: GABA(A) receptor-associated protein. Gamma-aminobutyric acid A receptors [GABA(A) receptors] are ligand-gated chloride channels that mediate inhibitory neurotransmission. This gene encodes GABA(A) receptor-associated protein, which is highly positively charged in its N-terminus and shares sequence similarity with light chain-3 of microtubule-associated proteins 1A and 1B. This protein clusters neurotransmitter receptors by mediating interaction with the cytoskeleton. [provided by RefSeq, Jul 2008] (NCBI Entrez Gene Database, 11337)
Set type: biological term
Association: gene-biological term associations from literature-supported statements describing functions of genes
Measurement: association by literature curation

Genes (14):
- ATG12 (autophagy related 12)
- ATG3 (autophagy related 3)
- ATG5 (autophagy related 5)
- BCL2 (BCL2 apoptosis regulator)
- DDX47 (DEAD-box helicase 47)
- DLG4 (discs large MAGUK scaffold protein 4)
- GABARAP (GABA type A receptor-associated protein)
- GABARAPL1 (GABA type A receptor associated protein like 1)
- GABARAPL2 (GABA type A receptor associated protein like 2)
- MAP1LC3A (microtubule associated protein 1 light chain 3 alpha)
- MAP1LC3B (microtubule associated protein 1 light chain 3 beta)
- MAPK15 (mitogen-activated protein kinase 15)
- NSF (N-ethylmaleimide sensitive factor, vesicle fusing ATPase)
- OPRK1 (opioid receptor kappa 1)
